Candida Cytochrome P450 51 (Candi ERG11)
Therapeutic Target Database, successful target

Gene: Candi ERG11
Synonyms: Sterol 14alpha-demethylase; Sterol 14-alpha demethylase; P450LI; P450L1; P450-14DM; Lanosterol 14 alpha-demethylase; LDM; Erg11p; ERG11; Cytochrome P450-dependent lanosterol 14-demethylase; Cytochrome P-450 lanosterol 14-alpha-demethylase; Cyt P450 14DM; CYPLI; CYPL1
Class: Paired donor oxygen oxidoreductase
Function: Catalyzes C14-demethylation of lanosterol which is critical for ergosterol biosynthesis. It transforms lanosterol into 4,4'-dimethyl cholesta-8,14,24-triene-3-beta-ol.

Drugs by highest clinical status
Approved: Miconazole (modulator); Terconazole (inhibitor); Oxiconazole (inhibitor); Posaconazole (inhibitor); Fluconazole (modulator); Bifonazole (inhibitor); Ketoconazole (inhibitor); Tioconazole (inhibitor); Econazole (inhibitor); Efinaconazole (inhibitor); Butoconazole (inhibitor); Voriconazole (modulator); Sertaconazole (inhibitor); Luliconazole (inhibitor); Oteseconazole; Itraconazole (modulator)
Phase 3: CHLORIDE (modulator)
Phase 2: E-1224 (inhibitor); EcoNail (inhibitor); Pramiconazole (modulator)
Phase 1: Embeconazole (inhibitor); Genaconazole (modulator); VT-1598
Discontinued in Phase 3: Abafungin (inhibitor)
Discontinued in Phase 2: AZALANSTAT (modulator)
Investigative: ANALOGUE A (inhibitor); CP-320626 (inhibitor); citric acid (binder)
